# chd2

Organism: Homo sapiens
Source: Harmonizome dataset GeneRIF Biological Term Annotations
Set type: biological term
Association: gene-biological term associations from literature-supported statements describing functions of genes
Measurement: association by literature curation

chromodomain helicase DNA binding protein 2. The CHD family of proteins is characterized by the presence of chromo (chromatin organization modifier) domains and SNF2-related helicase/ATPase domains. CHD genes alter gene expression possibly by modification of chromatin structure thus altering access of the transcriptional apparatus to its chromosomal DNA template. Alternatively spliced transcript variants encoding distinct isoforms have been found for this gene. [provided by RefSeq, Jul 2008] (NCBI Entrez Gene Database, 1106)

Genes (5):
- SYNGAP1 (synaptic Ras GTPase activating protein 1)
- CHD2 (chromodomain helicase DNA binding protein 2)
- BCL2 (BCL2 apoptosis regulator)
- RGMA (repulsive guidance molecule BMP co-receptor a)
- GNAO1 (G protein subunit alpha o1)
